microRNA set: regulation of type B pancreatic cell proliferation (GO:0061469)
Species: Homo sapiens
Database: miEAA, GO Annotations indirect mature

microRNAs (79):
hsa-miR-940, hsa-miR-190a-3p, hsa-miR-6894-5p, hsa-miR-2276-3p, hsa-miR-4742-5p, hsa-miR-4692, hsa-miR-3154, hsa-miR-5011-5p, hsa-miR-4659b-5p, hsa-miR-1910-3p, hsa-miR-6890-3p, hsa-miR-6511a-5p, hsa-miR-4747-5p, hsa-miR-4638-5p, hsa-miR-124-5p, hsa-miR-7515, hsa-miR-3940-3p, hsa-miR-4722-5p, hsa-miR-181d-3p, hsa-miR-196b-3p, hsa-miR-654-3p, hsa-miR-19b-2-5p, hsa-miR-6877-3p, hsa-miR-1304-3p, hsa-miR-6741-3p,
hsa-miR-1827, hsa-miR-558, hsa-miR-124-3p, hsa-miR-335-5p, hsa-miR-369-5p, hsa-miR-99a-5p, hsa-miR-6893-5p, hsa-miR-10b-5p, hsa-miR-3612, hsa-miR-5196-5p, hsa-miR-550b-2-5p, hsa-miR-6499-3p, hsa-miR-1225-3p, hsa-miR-5590-5p, hsa-miR-671-5p, hsa-miR-4659a-5p, hsa-miR-1307-3p, hsa-miR-196a-5p, hsa-miR-1247-3p, hsa-miR-5701, hsa-miR-19a-5p, hsa-miR-1277-5p, hsa-let-7d-5p, hsa-miR-26b-5p, hsa-miR-638,
hsa-miR-6819-3p, hsa-miR-572, hsa-miR-6828-5p, hsa-miR-4514, hsa-miR-3662, hsa-miR-410-3p, hsa-miR-3160-3p, hsa-miR-9500, hsa-miR-4487, hsa-miR-4777-3p, hsa-miR-19b-1-5p, hsa-miR-20a-3p, hsa-miR-5186, hsa-miR-1233-3p, hsa-miR-6516-5p, hsa-miR-6715b-5p, hsa-miR-455-3p, hsa-miR-650, hsa-miR-4269, hsa-miR-6807-5p, hsa-miR-4776-3p, hsa-miR-4284, hsa-miR-6079, hsa-miR-6728-3p, hsa-miR-6808-5p,
hsa-miR-3163, hsa-miR-93-5p, hsa-miR-31-5p, hsa-miR-2052
